Relations of Homo sapiens EXOSC5 in MSigDB transcription factor motif sets, through Pathway Commons

EXOSC5 has its expression controlled by ELK1; MAX; MYC; NRF1.